Organism: Danio rerio
Source: Gene Ontology annotations
Aspect: molecular function
Evidence codes: IEA electronic annotation

Genes annotated directly (1):
- ate1 (arginyltransferase 1): enables, IEA

GO term: arginyl-tRNA--protein transferase activity
Catalysis of the reaction: an N-terminal L-alpha-aminoacyl-[protein] + L-arginyl-tRNA(Arg) = H+ + N-terminal L-arginyl-L-amino acid-[protein] + tRNA(Arg).
Identifier: GO:0004057
Synonyms: arginyl-tRNA protein transferase activity
Parent terms: is a aminoacyltransferase activity; is a catalytic activity, acting on a protein; is a catalytic activity, acting on a tRNA
